GO term: shikimate kinase activity
Species: Pseudomonas aeruginosa PAO1
Database: Gene Ontology annotations
Description: Catalysis of the reaction: ATP + shikimate = 3-phosphoshikimate + ADP + 2 H+.
Identifier: GO:0004765
Parent terms: is a kinase activity; is a phosphotransferase activity, alcohol group as acceptor
Aspect: molecular function
Evidence codes: IBA biological aspect of ancestor; IEA electronic annotation

Genes annotated directly (1):
- aroK (shikimate kinase): enables, IEA; IBA
